negative regulation of lipid transport
Homo sapiens, miEAA, miRPathDB GO Biological process mature

microRNAs (5):
hsa-miR-206, hsa-miR-27a-5p, hsa-miR-184, hsa-miR-126-3p, hsa-miR-138-5p
